Organism: Homo sapiens
Source: Harmonizome dataset DisGeNET Gene-Phenotype Associations
Set type: phenotype
Association: gene-phenotype associations curated from genetic association studies
Measurement: genetic association by data aggregation from genome-wide association and other genetic association studies

Genes (103):
- ACTB (actin beta)
- ACTG1 (actin gamma 1)
- AGL (amylo-alpha-1,6-glucosidase and 4-alpha-glucanotransferase)
- AIP (AHR interacting HSP90 co-chaperone)
- ALDH18A1 (aldehyde dehydrogenase 18 family member A1)
- ASXL1 (ASXL transcriptional regulator 1)
- ATP7A (ATPase copper transporting alpha)
- B9D1 (B9 domain containing 1)
- B9D2 (B9 domain containing 2)
- BMP2 (bone morphogenetic protein 2)
- BRAF (B-Raf proto-oncogene, serine/threonine kinase)
- CC2D2A (coiled-coil and C2 domain containing 2A)
- CCDC88A (coiled-coil and HOOK domain protein 88A)
- CDK5 (cyclin dependent kinase 5)
- CEP290 (centrosomal protein 290)
- CEP55 (centrosomal protein 55)
- CLCF1 (cardiotrophin like cytokine factor 1)
- CRLF1 (cytokine receptor like factor 1)
- CSPP1 (centrosome and spindle pole associated protein 1)
- DPYD (dihydropyrimidine dehydrogenase)
- EDN1 (endothelin 1)
- EFEMP2 (EGF-like fibulin extracellular matrix protein 2)
- EIF2S3 (eukaryotic translation initiation factor 2 subunit gamma)
- ELMO2 (engulfment and cell motility 2)
- ELN (elastin)
- EXTL3 (exostosin like glycosyltransferase 3)
- EYA1 (EYA transcriptional coactivator and phosphatase 1)
- FBLN5 (fibulin 5)
- FBN1 (fibrillin 1)
- FGF3 (fibroblast growth factor 3)
- FLNA (filamin A)
- GATA4 (GATA binding protein 4)
- GNAI3 (G protein subunit alpha i3)
- GNAS (GNAS complex locus)
- GPR101 (G protein-coupled receptor 101)
- H1-4 (H1.4 linker histone, cluster member)
- HRAS (HRas proto-oncogene, GTPase)
- HSPG2 (heparan sulfate proteoglycan 2)
- IDUA (alpha-L-iduronidase)
- IER3IP1 (immediate early response 3 interacting protein 1)
- IFT122 (intraflagellar transport 122)
- IFT52 (intraflagellar transport 52)
- KDM6B (lysine demethylase 6B)
- KIDINS220 (kinase D interacting substrate 220)
- KIF11 (kinesin family member 11)
- KIF1A (kinesin family member 1A)
- KLHL7 (kelch like family member 7)
- KMT2E (lysine methyltransferase 2E (inactive))
- KRAS (KRas proto-oncogene, GTPase)
- LMNA (lamin A/C)
- MAP2K1 (mitogen-activated protein kinase kinase 1)
- MAP2K2 (mitogen-activated protein kinase kinase 2)
- MAP3K7 (mitogen-activated protein kinase kinase kinase 7)
- MECP2 (methyl-CpG binding protein 2)
- MKS1 (MKS transition zone complex subunit 1)
- MLXIPL (MLX interacting protein like)
- MOCS1 (molybdenum cofactor synthesis 1)
- MOCS2 (molybdenum cofactor synthesis 2)
- NALCN (sodium leak channel, non-selective)
- NEK9 (NIMA related kinase 9)
- NOTCH2 (notch receptor 2)
- NRAS (NRAS proto-oncogene, GTPase)
- OCRL (OCRL inositol polyphosphate-5-phosphatase)
- PAX1 (paired box 1)
- PCLO (piccolo presynaptic cytomatrix protein)
- PCNT (pericentrin)
- PIGN (phosphatidylinositol glycan anchor biosynthesis class N)
- PIK3CA (phosphatidylinositol-4,5-bisphosphate 3-kinase catalytic subunit alpha)
- PLCB4 (phospholipase C beta 4)
- PSPH (phosphoserine phosphatase)
- PUF60 (poly(U) binding splicing factor 60)
- RPGRIP1 (RPGR interacting protein 1)
- RPGRIP1L (RPGRIP1 like)
- SC5D (sterol-C5-desaturase)
- SCN8A (sodium voltage-gated channel alpha subunit 8)
- SH3BP2 (SH3 domain binding protein 2)
- SH3PXD2B (SH3 and PX domains 2B)
- SHANK3 (SH3 and multiple ankyrin repeat domains 3)
- SIM1 (SIM bHLH transcription factor 1)
- SLC26A2 (solute carrier family 26 member 2)
- SLC29A3 (solute carrier family 29 member 3)
- SON (SON DNA and RNA binding protein)
- SOX11 (SRY-box transcription factor 11)
- STAG2 (STAG2 cohesin complex component)
- STX16 (syntaxin 16)
- TAFAZZIN (tafazzin, phospholipid-lysophospholipid transacylase)
- TBCE (tubulin folding cofactor E)
- TBL1XR1 (TBL1X/Y related 1)
- TCF4 (transcription factor 4)
- TCTN2 (tectonic family member 2)
- TECPR2 (tectonin beta-propeller repeat containing 2)
- TGDS (TDP-glucose 4,6-dehydratase)
- TMEM107 (transmembrane protein 107)
- TMEM216 (transmembrane protein 216)
- TMEM231 (transmembrane protein 231)
- TMEM67 (transmembrane protein 67)
- TRIP12 (thyroid hormone receptor interactor 12)
- WAC (WW domain containing adaptor with coiled-coil)
- WDPCP (WD repeat containing planar cell polarity effector)
- WDR19 (WD repeat domain 19)
- WDR26 (WD repeat domain 26)
- WDR35 (WD repeat domain 35)
- ZNHIT3 (zinc finger HIT-type containing 3)

Gene set: Full Cheeks
Increased prominence or roundness of soft tissues between zygomata and mandible. (Human Phenotype Ontology, HP_0000293)
Link: https://www.disgenet.org/browser/0/1/0/C1866231
